Organism: Homo sapiens
Source: Rat Genome Database disease ontology annotations
Evidence codes: EXP inferred from experiment; IAGP association of genotype and phenotype

Genes annotated directly (4):
- DPYSL2 (dihydropyrimidinase like 2): EXP from CTD PMID:17105906
- HSPA1A (heat shock protein family A (Hsp70) member 1A): susceptibility, IAGP PMID:23893339
- KCNN3 (potassium calcium-activated channel subfamily N member 3): IAGP PMID:12007452
- PAX6 (paired box 6): IAGP PMID:10376119

Disease: paranoid schizophrenia
A schizophrenia characterized by delusions or auditory hallucinations of persecution or being plotted against without thought disorder, disorganized behavior, or affective flattening.
Identifier: DOID:1229
Synonyms: chronic paranoid schizophrenia; paranoid schizophrenias; paranoid type schizophrenia; paranoid type schizophrenia subchronic state; paraphrenia - late; paraphrenic schizophrenia
Parent terms: is a schizophrenia
